# growing cell tip

Organism: Homo sapiens
Source: Harmonizome dataset COMPARTMENTS Text-mining Protein Localization Evidence Scores
Set type: cellular component
Association: protein-cellular component associations from automated text-mining of biomedical literature
Measurement: association by text-mining

The region at either end of the longest axis of a cylindrical or elongated cell, where polarized growth occurs. (Gene Ontology, GO_0035838)

Genes (35):
AGPS, RAB11B, MAST4, RAB43, CYS1, NMT1, ARHGAP18, STARD13, YKT6, ARHGAP1, RAB2A, CYTH1, DYRK1A, PPA1, SERPINA4, AKT1, PIK3C2A, PPP1R12A, WAS, PTCH1, UBE2H, FMN1, PFN4, PFN2, PFN1,
MYO5A, DECR1, PYGB, PYGL, PYGM, GSN, LAP3, MDH2, MDH1, NSF
